Gene list: Conjunctivitis, Allergic
Species: Homo sapiens
Database: Harmonizome dataset HuGE Navigator Gene-Phenotype Associations
Set type: phenotype
Association: gene-phenotype associations by automated GWAS curation
Measurement: genetic association by text-mining

Genes (9):
CD14, CRB1, IL3, IL4, IL4R, NOD2, NPSR1, TLR4, TNC
